linc1317
Mus musculus, miEAA, NPInter precursor

microRNAs (28):
mmu-mir-100 mmu-mir-132 mmu-mir-125a mmu-mir-23b mmu-mir-214 mmu-mir-29a mmu-mir-21a mmu-mir-23a mmu-mir-421 mmu-mir-200b mmu-mir-34a mmu-mir-494 mmu-mir-148b mmu-mir-145a mmu-mir-222 mmu-mir-208b mmu-mir-150 mmu-mir-148a mmu-mir-152 mmu-mir-125b-1 mmu-mir-27b mmu-mir-224 mmu-mir-27a mmu-mir-455 mmu-mir-122
mmu-mir-375 mmu-mir-212 mmu-mir-302a
